Organism: Homo sapiens
Source: miEAA, NPInter mature

microRNAs (36):
hsa-miR-1825 hsa-miR-548b-3p hsa-miR-143-3p hsa-miR-1909-3p hsa-miR-147b-3p hsa-miR-4252 hsa-miR-650 hsa-miR-130a-3p hsa-miR-23b-3p hsa-miR-608 hsa-miR-296-3p hsa-miR-1972 hsa-miR-27b-3p hsa-miR-3161 hsa-miR-1272 hsa-miR-105-3p hsa-miR-637 hsa-miR-513a-3p hsa-miR-3187-3p hsa-miR-298 hsa-miR-128-3p hsa-miR-4330 hsa-miR-744-3p hsa-miR-3138 hsa-miR-27a-3p
hsa-miR-1202 hsa-miR-9-3p hsa-miR-1912-3p hsa-miR-205-3p hsa-miR-922 hsa-miR-3133 hsa-miR-1324 hsa-miR-23a-3p hsa-miR-1915-3p hsa-miR-648 hsa-miR-511-5p

microRNA set: ITGAL
